microRNA set: Vasopressin regulates renal water homeostasis via Aquaporins
Species: Homo sapiens
Database: miEAA, miRPathDB Reactome mature

microRNAs (5):
hsa-miR-331-3p, hsa-miR-1287-5p, hsa-miR-6816-3p, hsa-miR-1246, hsa-miR-8080
